Lynch Syndrome
Homo sapiens, DisGeNET, all sources

UMLS: C4552100
Class: Disease or Syndrome

Score 0.3 or more (9):
MSH6, MSH2, PMS2, EPCAM, MLH1, APC, MLH3, TGFBR2, CD44

Score 0.1 to 0.3 (5):
BRCA1 BRAF BRCA2 MRC1 MUTYH

Score below 0.1, mostly text-mined (89):
TP53, CDKN2A, PTEN, CTNNB1, KRAS, MSH3, RINT1, PALB2, NHS, PMS1, CD274, H3P10, ATM, CDH1, EGFR, FAP, MTHFR, POLD1, POLE, RAD51C, ARID1A, CHEK2, PMS2CL, XRCC6P5, NAT1,
PARP1, ALK, APEX1, CEACAM5, COL11A2, COMT, CTLA4, CYP1A1, CYP1B1, CYP17A1, ELK3, EPHB1, ERBB2, ERCC2, KAT2A, GJA8, GSTP1, ITGA9, SMAD7, MAT2A, MAX, MDM2, MEN1, MGMT, MMP7,
MYC, NBN, PCNA, PDCD1, MAP2K7, PTPRG, RNASEL, SLC6A2, ST8, STK11, ZEB1, TGFB1, TIMP2, VHL, XPA, SOCS1, AIP, LRRFIP2, CTCF, ANXA10, SEC63, GREM1, NPTN, SGSM3, RNF43,
NLRP2, BRIP1, ATAD1, MUC16, EMB, SLCO6A1, HEPACAM, GSTK1, MIR148A, MIR152, MIR223, MIR23B, MIR31, MIR18B
